PD228831
Homo sapiens, Probes & Drugs

Targets (4):
- HSP90AA1 (heat shock protein 90 alpha family class A member 1): biochemical pActivity 5.31
- BLM (BLM RecQ like helicase): biochemical pActivity 5.1
- POLB (DNA polymerase beta): biochemical pActivity 4.05
- TDP1 (tyrosyl-DNA phosphodiesterase 1): biochemical pActivity 4.25
